Insulin processing
Rattus norvegicus, Reactome, Enrichment Map gene sets

Identifier: 10185215
Note: members projected from human orthologs

Genes (13):
- Exoc7 (exocyst complex component 7)
- Exoc2 (exocyst complex component 2)
- Exoc8 (exocyst complex component 8)
- Ins1 (insulin 1)
- Ero1b (endoplasmic reticulum oxidoreductase 1 beta)
- Exoc5 (exocyst complex component 5)
- Exoc1 (exocyst complex component 1)
- Exoc6 (exocyst complex component 6)
- Slc30a8 (solute carrier family 30 member 8)
- Exoc3 (exocyst complex component 3)
- Slc30a5 (solute carrier family 30 member 5)
- Exoc4 (exocyst complex component 4)
- P4hb (prolyl 4-hydroxylase subunit beta)
